Relations of Homo sapiens RTN4R in MSigDB transcription factor motif sets, through Pathway Commons

RTN4R has its expression controlled by ESRRA; HIF1A; LEF1; MYC.